microRNA set: GO0046627 negative regulation of insulin receptor signaling pathway
Species: Mus musculus
Database: miEAA, miRWalk GO mature

microRNAs (22):
mmu-miR-122-5p mmu-miR-124-3p mmu-miR-136-5p mmu-miR-145a-5p mmu-miR-155-5p mmu-miR-15a-5p mmu-miR-17-5p mmu-miR-181a-5p mmu-miR-19b-3p mmu-miR-216a-5p mmu-miR-223-3p mmu-miR-297a-5p mmu-miR-301b-3p mmu-miR-30e-5p mmu-miR-324-3p mmu-miR-362-5p mmu-miR-425-5p mmu-mir-483 mmu-miR-483-5p mmu-miR-758-3p mmu-miR-7b-5p mmu-miR-9-5p
